# response to humidity

Organism: Rattus norvegicus
Source: Gene Ontology annotations
Aspect: biological process
Evidence codes: IDA direct assay; ISO sequence orthology

Any process that results in a change in state or activity of a cell or an organism (in terms of movement, secretion, enzyme production, gene expression, etc.) as a result of a humidity stimulus, moisture in the atmosphere.

Genes annotated directly (2):
- Dmkn (dermokine): acts upstream of or within, ISO
- Flg (filaggrin): involved in, IDA PMID:3516761

Identifier: GO:0009270
Parent terms: is a response to water
